Gene list: SPX domain
Species: Saccharomyces cerevisiae
Database: YeastEnrichr library InterPro Domains 2019
Set type: genes whose proteins contain a domain or belong to a family

Genes (9):
PHO81, VTC4, PHO91, VTC2, SYG1, PHO87, GDE1, VTC3, PHO90
